Organism: Gallus gallus
Source: Gene Ontology annotations
Aspect: biological process
Evidence codes: IEA electronic annotation

Genes annotated directly (1):
- OSR1 (odd-skipped related transciption factor 1): involved in, IEA

GO term: mesonephric duct morphogenesis
The process in which the anatomical structures of the mesonephric duct are generated and organized. A mesonephric duct is a tube drains the mesonephros.
Identifier: GO:0072180
Parent terms: is a mesonephric tubule morphogenesis; is a nephric duct morphogenesis; part of mesonephric duct development
